Organism: Homo sapiens
Source: Enrichr library lncHUB lncRNA Co-Expression
Set type: genes whose expression correlates most with the named gene across public RNA-seq samples
Resource: https://amp.pharm.mssm.edu/lnchub/

Genes (100):
TXNDC11, KLRD1, TNFRSF17, IL21, FASLG, CCR5, GZMA, IGSF6, CD40LG, MZB1, ZNF80, GZMB, CALHM6, KLRC4-KLRK1, IL10RA, CD2, ITGB7, JCHAIN, IL2RG, HLA-DMA, SIRPG, NCR3, APOBEC3D, ENAM, BLOC1S5-TXNDC5,
DERL3, HLA-DQA1, GZMK, CD53, CRTAM, IRF1, IL2RB, RASAL3, MEI1, RNASE6, NCF4, GZMM, ABI3, HLA-DOB, CTLA4, ICOS, SLAMF6, TYROBP, ZBP1, SNX20, CCL5, CD86, IGFLR1, LY9, PRF1,
KLRB1, CXCR3, TENT5C, PDCD1, ISG20, FCGR2B, LAX1, TIGIT, HLA-DPB1, SP140, PSMB9, ICAM3, KCNA3, ARHGAP9, XCL2, CD79A, IGLL5, FCRL5, SSR4, CD48, CYTH4, CLEC10A, HCST, CXCR6, SELPLG,
APOBEC3G, IL12RB1, CD27, CD6, IL16, DOK2, FOXP3, GZMH, SLAMF7, TBX21, IFNG, POU2AF1, P2RY10, CYTIP, SLAMF8, JAK3, FKBP11, ZNF683, PIM2, PYHIN1, KLRK1, NKG7, IFI30, PSTPIP1, LAG3

Gene list: LINC00582
